Gene set: E2F4
Species: Homo sapiens
Database: Harmonizome dataset JASPAR Predicted Human Transcription Factor Targets 2025
Description: E2F transcription factor 4, p107/p130-binding. The protein encoded by this gene is a member of the E2F family of transcription factors. The E2F family plays a crucial role in the control of cell cycle and action of tumor suppressor proteins and is also a target of the transforming proteins of small DNA tumor viruses. The E2F proteins contain several evolutionally conserved domains found in most members of the family. These domains include a DNA binding domain, a dimerization domain which determines interaction with the differentiation regulated transcription factor proteins (DP), a transactivation domain enriched in acidic amino acids, and a tumor suppressor protein association domain which is embedded within the transactivation domain. This protein binds to all three of the tumor suppressor proteins pRB, p107 and p130, but with higher affinity to the last two. It plays an important role in the suppression of proliferation-associated genes, and its gene mutation and increased expression may be associated with human cancer. [provided by RefSeq, Jul 2008] (NCBI Entrez Gene Database, 1874)
Link: https://ncbi.nlm.nih.gov/gene/1874
Set type: transcription factor
Association: target gene-transcription factor associations predicted using known transcription factor binding site motifs
Measurement: association by computational motif search

Genes (2234):
H4C15, H3C7, PRCD, H2AC11, CT45A8, AIDA, H2BC4, CT45A7, ZNF547, NPPC, NPB, MED9, PMEPA1, SPATA31F1, VAMP7, ZNF587B, PTPRN2, CT45A10, LRRC42, H1-10, EIF2A, MBNL3, PSMB2, PPP2R5A, OR4C5,
KLC3, RBM39, PPP2CA, COLGALT1, PCDH10, EEF1AKMT4-ECE2, PCOLCE2, RBM15, SLC6A4, SETDB1, NAA30, PXDN, ARPC5L, TDRD10, SHE, ARFIP1, APRT, ZNF875, DNAH3, H1-2, RBMY1D, ARHGAP24, THTPA, MAGEF1, LSM8,
BRIP1, FANCD2OS, DSC3, MAPRE2, H2AC4, PARP2, MAD2L1BP, HACL2, SGK3, KANK1, H2AC12, POTEB3, GART, PPAN-P2RY11, ANKHD1-EIF4EBP3, ANKHD1, LUZP4, SELENOH, GALT, IFT25, SIGMAR1, ZNF510, ITM2C, RBM4, SON,
POTEJ, BRD1, ARL4C, GRID2, EXOSC1, ZDHHC16, ANKRA2, ESX1, DDX17, LRRC75B, ARFGAP3, ZNF212, AP4M1, ZNF677, RPL23A, PLK5, TSPYL5, RBM28, FMO4, SPICE1, INSM1, MCL1, HIRIP3, CENPS-CORT, NPBWR2,
SAR1B, AK8, SPIN2A, ILF3, TBCD, RALGAPB, KLHL12, RNF103-CHMP3, KRABD4, SBDS, ZIC1, SYT10, OTUD7B, DUSP12, TPGS1, TRPM7, POLA2, SCAPER, TEX28, TKTL1, RPL10L, SOX14, DUS3L, QARS1, CBR4,
WTIP, KLHL42, MANSC4, ARL17B, CCZ1B, TRMT10C, PPIG, MLNR, SNAPC5, TELO2, REV3L, CENPVL3, CCDC174, H3Y2, RASGRF1, SPINK8, TNS2, F11R, ZNF487, NUCB1, NEK4, NECTIN4, MAPK1IP1L, EDEM2, PARP3,
SPTBN4, BLVRB, ALPK3, TSLIG3C, THEM5, NAP1L1, WFDC3, ZNF350, RPL30, KIAA1328, CENPVL2, LAMTOR4, LDAH, MSMP, RPS27, SDR42E1, FSTL1, HSF5, TTC16, OTUD6B, RPL35, HPCAL4, TAC4, EFHC2, PSMB10,
MTCH1, SYT12, POLR1B, SLC5A6, CFAP58, TRPT1, SLC25A18, KIAA1143, CCDC59, METTL25, FCHO1, DDX52, MARCKS, RNF113B, MCM9, EP400, KCNH8, EGF, PRIMA1, COX7C, SMIM32, CCDC93, ASPRV1, FBXW4, MIB2,
PEMT, TMEM237, RORA, SNX5, MDFIC, CPA4, NOP9, NXT1, SERBP1, NUDT9, PHTF2, CREBZF, ZNF585A, TIGD4, RCAN2, MNS1, SSU72, AK1, CWF19L1, KIF2B, FGF19, PET117, PPP1R12A, SUPT20HL2, MDM4,
NME6, MYO7A, NOD1, RAVER1, FOXI2, TSSK4, ZNF830, STK38L, PNISR, CKM, H2BC12, ALKBH2, TMEM187, MCM6, PAN3, CASP8AP2, INTS7, DTL, EEF2, MUSK, POLR1D, GDNF, ZNF157, SYVN1, PTGFR,
OPN1MW3, SART3, RNF5, DISP1, LRRC20, POLE2, ACOT4, PRSS56, E2F7, SOD1, AKR1B1, NTAQ1, SMCR8, AGPAT1, FOXO3, ESRP2, SRSF10, TUSC2, TXNL1, LYRM7, F2R, TUBB, MED12, SLC25A14, NPR1,
RNASEH2A, ABCF1, ETS2, CT45A5, TRIM41, LCE4A, C8A, PCNA, CDS2, RRP1B, SNX31, LCAT, JSRP1, DIDO1, CDKN2AIP, PXMP2, POLE, OR10G6, COLEC12, ELOF1, FMC1-LUC7L2, SLC6A3, WBP2, TLE4, PSMA7,
FIBP, MIS12, DERL2, LMAN1L, RNF26, HNF1A, ADRB3, E2F2, LIPE, EXTL2, SLC30A7, DCP1B, ZNF688, FAM110A, CC2D2A, KIAA1217, HP1BP3, PTN, DGKH, PRKN, TAF9B, LVRN, GABRE, PLXND1, TMED7-TICAM2,
CCDC166, EXOSC2, XRCC4, SPATA45, HOXA13, PSMD5, GARIN4, KLHDC2, SMARCA2, ECT2, RAB5IF, CFAP410, HSPA14, MSANTD7, DAND5, CHGA, HAT1, SPART, KDM6A, DEFB130A, DEFB130B, SC5D, HHIPL1, GPR78, SIL1,
ZIM2, PEG3, GGTLC1, STYK1, MED29, PAF1, ZSCAN29, UQCRC1, SPATA31H1, SFXN3, CYB5R5, CCT4, COMMD1, TRDMT1, PSMD11, SLC2A5, CPT1C, ZNF687, KANSL1, CCDC194, TCIRG1, SF3B3, RPUSD2, PCDHB16, GTSF1,
LTN1, CCT6A, PSPH, MCM5, ZNF615, TRIM26, NFATC3, HDAC11, H2AC19, RBM46, HCFC1, TAGLN, NUP205, NRP1, GTPBP10, SLC12A1, PGK2, KRI1, MCIDAS, R3HCC1, RRP7A, RABEPK, PLSCR1, ANO4, RMND5A,
LPCAT4, SLC25A2, PCGF6, PAX5, CALR3, NFIL3, KHDRBS3, ZNF613, PGPEP1, SCARA3, IRS2, TBX6, SGSM1, ANKRD63, FTH1, WDR18, CTHRC1, DELE1, PFAS, PYHIN1, IPO7, AADAT, ERCC4, THAP8, WDR62,
ACSF2, ADCY2, HADH, PRXL2B, MRPS34, FBXO30, RBM12B, CMSS1, FGD3, ROGDI, DPYSL3, NXNL2, NELFB, NAB2, SIRPB2, OGDH, LEKR1, CHD6, CANX, PCDHB3, YIPF1, FEZF1, NLRP3, SHCBP1, FOXRED1,
SRPRA, MOGAT2, TCOF1, CLPP, CRY1, DNAJC5, LINGO3, MT1E, MIIP, TATDN2, SNRPF, NDUFAF7, NCAPH2, MTUS2, PSKH1, RNASEK, NKX2-1, ZNF257, FBXO45, FAR2, RRS1, DDX60L, NKX2-4, RCN3, ATIC,
LETMD1, KRTAP29-1, ANXA9, RFX7, MED28, BPTF, KCNT1, ATAD3A, SLC60A2, ANKRD18A, FAM32A, MAN2A1, CMYA5, RHBG, PTPRU, THSD8, BCL11B, PCDHA4, RNF216, ZBTB25, ADARB2, EIF4A3, NUDT16, TMEM42, SH2D6,
NDUFC2, DDX56, AMZ2, CDKN2A, RBMY1F, RBMY1E, ATXN2L, RPS4Y1, POLR1A, RHPN2, PRKDC, MCM4, NR4A2, PEF1, TNPO3, N4BP2L2, CNBD2, DNTTIP1, TIE1, TAFA5, TAS2R5, UTP25, RAD51AP2, GLOD5, SORBS3,
MSL2, PARD3, MCM7, ADAMTS6, TRIM23, CSRP3, PCOLCE, MGRN1, TMEM268, TIMM21, HORMAD1, TSPYL1, PKN1, PPIL1, PSMD4, ALDH1A1, SCMH1, SDHAF1, HDGFL2, EIF1AX, CFAP119, NEFL, MAP2K6, FTHL17, ABCC1,
NACC1, PDCD2L, DSPP, MECR, ZKSCAN5, TMEM201, RPS3A, DAAM2-AS1, YJU2, LNPEP, SERPINB6, AP1S1, ZNF892, RBM5, TXN2, TBC1D10C, FCGR2A, MATN2, MESP1, OGT, PPP4R2, REXO4, DTX3, NPTN, NSMCE4A,
CIMAP3, TTLL1, MAP7D1, PITRM1, SAFB, SPATA2, CPZ, ZNF207, LDB2, TLR7, CCDC92, MTFMT, BOLL, ARHGEF39, SLC52A2, FAHD1, TACO1, RNASE1, SNX20, RIN3, H2AC6, HYLS1, POLE3, TOPBP1, PMPCB,
ZP3, MPC1L, PGAP1, TEF, DDTL, SEC22A, LIMCH1, IDH3G, LAS1L, ERBB2, NCAM2, CDK3, LCE3D, EIF5A2, UBE2V2, ARIH2, CFAP73, OR4L1, TIFA, MTMR10, ERCC3, IL13, ASAH1, TSLP, GBE1,
RWDD3, ZNF689, AIFM2, METTL21A, MACROD2, SAR1A, TMEM150A, E2F3, WLS, VTI1A, DHX36, LRCH1, DPF2, NOBOX, MUCL3, PDZRN4, SLC9A2, HOXB2, TTC12, PRNP, PRDM16, OLIG3, CABP7, ZNF738, CASR,
CDK1, SLC25A41, B3GNT4, TUBA4B, FAM174B, SLC30A4, SLFN13, TRADD, RAPGEF4, RHEB, TAPT1, SLC25A19, ARLN, FLII, SLC25A23, NAF1, PDGFB, STIM1, JMJD7, JMJD7-PLA2G4B, KLKB1, NRCAM, IGLL1, CAMK1, COIL,
CCDC126, MICB, DIAPH3, LETM2, CHRNA3, VGLL1, GPR161, KAT2A, COQ5, GLO1, DDX4, PNPLA5, MGAT4A, NPIPA2, SPAG4, INPP5F, KRTAP3-1, KDSR-DT, NRGN, RPL36AL, SLC22A9, RBMX, PSMG3, F3, MANBAL,
ALKBH5, ARMC8, PRR20E, GLT8D2, SYT4, HPSE, OIT3, LOX, CHMP1B, NUP153, CREM, CUL2, MAPK1, RPS11, MLXIPL, PSMD2, CCM2, DPYSL2, PNMA2, FSIP1, KRTAP5-1, GDPD3, P3R3URF, LNCEGFL7OS, RAB5A,
EFHB, NFKBID, VSIG2, PFN4, SDHAF4, ZNF524, PELP1, RNF7, FOLR3, FZD6, DSE, RSAD1, NGF, WNT2, MORC3, TARDBP, PSMB5, GPHRA, FBXW7, DRD5, NQO1, VPS72, MBD4, ENTPD7, CDC34,
RPL7L1, DHRS12, MYL3, IMMP1L, CCDC92B, CBX8, OR2AG1, GADL1, ZNF395, TRIM5, PNN, SST, GSG1L, RCHY1, COX5A, PNKD, FANCI, IFT140, CRAMP1, KL, XAB2, SMAD2, TFDP2, TTC9B, ENAM,
RPP25, HS3ST1, ZSCAN20, TCP11L1, ZNF256, SNCAIP, APBA1, SYCE2, KIF21B, GON4L, FAM120C, CCDC116, KLHL18, OGG1, MRLN, CDT1, EEF1B2, POFUT3, SOCS1, CCDC120, ETV6, SSX4, PRSS57, AP3M1, MOGAT1,
OSGIN2, DCAF12, RPL15, PUM1, MPDU1, DNM2, TCAF2, ADAMTS2, CWC27, SPRR4, IRF8, NUP58, SNRPE, DPY19L1, RDH10, DNAAF3, GSK3A, ISX, PRDM4, ZNF653, CNOT3, ITPRIP, RNF186, ZBTB6, SULT4A1,
POTEF, FEM1B, CSTB, EIF5AL1, EHHADH, PDHA1, HSD17B12, SMIM10L2B, ULBP3, ACTN4, PRMT1, KLHL11, ZNF251, WDR86, BIRC7, SYPL2, CALCOCO1, PDCD11, ATP5MK, GNA15, ZNF311, RAB27A, PIGB, OR6B2, PLEKHA7,
PTPRZ1, FHDC1, NR4A1AS, GIMAP4, MAP7, ATRX, VDAC2, TMEM255B, CEP43, B3GNT7, KRABD1, NHS, CPNE7, CHST14, SRPX, CPXM1, ISY1-RAB43, ZNF282, FBXL2, KEAP1, BAG6, SAP25, TAF1L, USP13, CYP4F8,
NUTM1, NOP10, CCAR1, PATL2, B2M, CLCN6, TPGS2, VAX2, INHBB, MYO9B, HAUS8, ST8SIA6, FZR1, RANBP3, LOC102724652, DHRS1, SNF8, ST8SIA4, POLA1, ANXA7, RMDN1, CDCP1, ZPBP2, SLC7A1, UGT1A1,
GZMK, ACSM5, DZIP3, CIP2A, PCDHGB3, CDIN1, TFB2M, RBL1, SCNN1D, MRPL11, NLRP7, SLCO4A1, CNTN1, HRURF, FBN1, KAT14, PEDS1, GNA11, CENPC, SLC1A5, AZU1, ZNF597, KLF3, PPM1E, TMEM47,
SLC32A1, PRDX3, ZNF121, INTS3, HERC3, RGS10, ACP5, MOCOS, FBXW9, HOXC5, GOLGA8S, GOLGA8F, H2AC14, H2BC14, SPATA32, RNASE3, GDA, OSBPL2, TMEM255A, IGIP, HELT, MTPAP, METAP2, ZNF880, KCNH1,
PECR, DCAF10, FAF1, UMAD1, PPP1R10, LRRK1, WWOX, NDUFB11, NFYC, ARID4A, ZNF829, ZNF568, SNX9, LRIT3, TLE1, PROB1, SCTR, ZFP14, MED27, RPSA, THPO, STMND1, CLASP1, TOR1B, WFIKKN2,
SLC35F5, TH, SMCP, LMO7, PMEL, TSTD1, CASZ1, POLR1F, LIPT2, RYR3, SENP3, SRRM2, TLL2, ACOT2, DDX53, SMCO4, LLGL2, ATP6V0E2, TMEM200B, CDK18, PCBP4, GRM5, ZBTB35, TMX1, H2BC18,
LOC100288966, COMMD4, IDI1, WDR37, PPP2R2D, UNG, CCDC184, POTEA, OTOP2, USH1G, FAM228A, CDCA7, CHRM4, RD3L, TP53, PRRC1, CPA2, FAABTP, SPPL2B, LSM7, ABHD8, TMEM62, RANGRF, THRB, PRAME,
NR2C1, QPRT, KCNN2, MRPL15, ITGA6, PDS5A, HAUS2, LRRC57, MFAP1, MCCC1, YWHAH, VIM, MMAB, EPB41L5, RPL28, KRT38, SLC25A37, SLC16A4, RPS15, DONSON, PIAS1, ACP4, DDX18, SLCO4C1, ZNF236,
FIRRM, NGDN, CUX1, STK35, E2F1, CD180, IMP4, VMA22, ATAD2, KCTD19, LRRC36, FBXW8, CSNK2B, OAZ1, QPCT, NUDT15, RHOT2, UTP15, GJD2, CELSR3, LAD1, DEFB128, CCDC47, CHMP4B, SHLD1,
SPC25, CKAP2, ZNF79, DOK1, VTA1, CDC6, MSH3, DHFR, FKBPL, PPP6R2, MON2, FBXO4, NEO1, ZNF682, IL17RC, OR52M1, MTHFD1L, TIMM44, CNTN2, USP51, CHPF, TMEM198, GALNT12, RPS17, NRTN,
PHLDA3, SELENOW, PAAF1, ZNF12, DNAAF11, GYS1, RUVBL2, KRTAP23-1, GGA3, ARPC1B, KRT37, IQCC, PPP1R9B, ANGPTL2, CYSLTR2, SLC1A1, CFLAR, TMEM270, ADCK5, NOM1, ACSS3, LPAR1, GIPC3, RPL37A, RHBDD3,
EWSR1, PEG10, SGCE, ARID5B, JPT2, CALB1, GNPDA2, ZNF518A, PEX10, COX17, CYP4F22, GFAP, CENPQ, MMUT, TOP3A, IFRD2, HIF1A, TUBG1, RETREG3, B3GALT4, PDZD2, NUDT16L1, DDX46, INO80C, TACR3,
CCR5AS, GABARAP, FAM47E-STBD1, SORL1, GPHA2, DDA1, BMP1, NBPF26, MAP3K4-AS1, TRIR, CDKL4, NFATC2IP, ATP2C2, MEOX1, TNFRSF10A, NXN, MCUR1, SLX4IP, NOSIP, PHKA2, ZNF680, LRRC74A, ANGEL1, DALRD3, NENF,
CTNND1, BTBD18, RBM14-RBM4, COL16A1, MSX2, WBP1, BNIP3, GATAD2A, CDK11B, LHFPL3, PDHX, ARID1B, USP9X, GTSF1L, SLC35G1, NOTCH2NLC, MYRF, SIAH2, OR2J1, MKRN3, GUCY2F, IL6ST-DT, TIGD3, SPATS2, OLIG2,
SLFN12, SRSF3, IKZF2, LRRC37A3, GPHN, ZNF519, POLR2I, SNU13, REC8, TSC1, DUSP21, NTN5, CASP14, SRP54, NME1, ITIH4, TCEAL5, TUBA1B, B4GALT3, TP53I3, PDF, SEC31A, LYNX1, THAP9, LYNX1-SLURP2,
ZAR1L, OR13C8, HTR2C, TEX15, SPIN2B, ESYT3, ASIC2, ESRP1, GJB1, MAGEA1, SBF2, IVNS1ABP, RBPJL, CEP15, PAIP2, ZC3H6, NDUFB3, IL17RD, TP53AIP1, CDADC1, SNURF, CALM2, MPND, RSL24D1, OR5A1,
BASP1, ZNF367, MCU, UBE2F, MDC1, ANXA2R, RAB6A, WBP4, PWP1, TTK, ERICH2, SPC24, QRFPR, NAPG, BCKDHB, RSRC1, CFAP144, CCDC25, BTN2A1, OLFML3, EVI2B, AASDH, VAMP1, SNX32, BUB3,
RAB42, HAX1, ANP32E, KRTAP1-3, JPH1, WWP2, TBPL1, DNAJB5, SLC25A44, CD151, FFAR2, SLC36A1, TAS2R38, NQO2, TUBB2A, ADGRG3, SFTPB, STARD6, ZNF217, ZNF718, ZBED1, SETD1A, NTRK2, DEFB123, TPR,
ODR4, H1-5, SLC25A15, KIF18B, TMEM44, MYEF2, DOLPP1, DRAM1, PFKP, PCDHGB6, RAMP2, STXBP5L, MTFP1, MLH1, EPM2AIP1, SLC6A2, PABPN1, SMIM11, SMARCA5, FA2H, ALAD, CD276, USP2, ZRSR2, LACTBL1,
SLC17A2, HNRNPUL1, ACACA, TADA2A, ZNF441, LINC02210-CRHR1, KMT2E, EFNA4, EFNA4-EFNA3, ANKRD39, CAPNS1, DENND2A, PYCR2, FOS, USP6, NDUFS6, MRPL36, SOX2, AKAP8L, DPEP3, SGSM2, RAMP1, FAM107B, CCDC191, RPL11,
DMRTA2, MRPS33, POLR3G, ZNF571, STARD7, TMSB15B, ERC2, FHL5, ARSF, RPL14, DYNC2I2, ELOB, RAB33B, CD63, CDH13, BLOC1S5, SLC25A24, FAM120AOS, CWH43, NEUROD1, KRTCAP3, FAM50B, H2BC11, TROAP, RPP14,
HTD2, SRSF5, ACSS1, CALM3, OXCT1, ATP10D, PRKAB2, MRPL13, RMC1, DAPL1, BTNL2, FAT2, COX6A1, GRIK3, SLC25A52, RFT1, VCAM1, CADPS2, NDUFA13, TSSK6, TYW1, CYBA, MAZ, RSBN1, S100P,
BPNT1, RBM44, SUV39H2, SBSPON, TNFAIP2, FBXL5, ZBED11, TTLL6, ONECUT2, PCDHGA1, TBX18, ARMCX5-GPRASP2, MOGS, HRAS, PLGRKT, DMRT1, NUDT17, CTC1, EPB41L3, GADD45G, G2E3, TSPAN31, HSF2BP, SAMM50, ING5,
DTYMK, SPATA24, ZC3H3, SRSF11, LRRC40, IGFBP1, SPNS2, PIGG, ZNF721, ESD, CPB1, CEBPZ, CA9, SRSF1, F13A1, GAA, YPEL1, FIP1L1, BCL2L1, PLAAT1, ASTE1, SAXO6, XKR6, TSR1, FAM185A,
ELP6, FAHD2A, IL6R, MAJIN, CRIPTO3, CT45A1, DENND6A, PHACTR2, POM121C, RBM15B, MROH8, TECPR1, NNAT, PRLR, SCOC, RAB8A, TLCD3B, MEGF11, SPACA1, ZNF337, TRIM32, TMEM63A, ZNG1B, SLC45A2, RMND5B,
RAI1, VDAC3, CCNB3, EMC8, FZD9, RPS20, UTY, HMGXB3, ARGLU1, ACTC1, RIPK3, GHRL, LCMT1, KANSL2, AKIRIN2, GRM6, KRT15, ATRN, S100B, RLIM, CDK7, FAM20A, SPRY4, CACNA1E, TGM7,
DHTKD1, REC114, PTCD2, DIMT1, CDK12, SOX3, CA1, CCDC13, TUBB8, TUBB8B, FBXO36, EIF2S1, ARHGEF17, UHRF2, GPX3, BFAR, PARN, MRPL51, NCAPD2, UBXN7, LUC7L2, HUS1, PSKH2, CLPX, L3MBTL3,
CTBS, MOB3B, CDC14C, INPP4A, LTB4R, CIDEB, IPPK, PTPN1, EPCAM, TIMELESS, MZT2A, EME2, VILL, FNDC7, BEND3, NEMF, SPACA5, ZNG1A, EBNA1BP2, COMMD9, RBBP4, H3C13, BCLAF1, KIRREL3, CCDC90B,
PMF1-BGLAP, MAPK8IP1, COX18, COPB2, ZNHIT1, KIF11, IDE, SLC2A3, LURAP1, SP140L, SCP2D1, MIER1, DNAI4, BEST3, VAMP5, GOLGA7B, NCOR2, MORN3, CACNA1S, VWA3B, ZNF37A, DPM2, PAGE4, UBA52, ASRGL1,
KRTAP3-2, TANGO6, P2RX7, TEKTL1, NUP155, DSN1, MRPL19, ELP5, STK11IP, MAGEA4, AASDHPPT, AXL, HCN3, HTRA2, RBM23, OGN, LYZL6, IFI30, HSPA5, DEFB127, BBLN, CCDC125, MAGED1, MND1, CRYBB2,
FBLL1, MKI67, SLC41A2, TRIP12, NAP1L5, MYF6, MORF4L2, RPS15A, NUDT4B, THAP11, CLRN3, GSTM3, ABHD16A, ABCA4, SRRM5, KIAA1549L, AK3, LARGE1, FAM222A, TRAF3IP2, KGD4, MECOM, PASD1, ZNF706, ZNF805,
MFN2, AAAS, PRR5, CLPTM1, E4F1, DPP4, DDX10, PCDHGB7, YES1, COMMD3-BMI1, OR52B6, RHBDF2, SLC38A10, TAOK2, LASP1, ATAD3B, ATRAID, PTPMT1, ANXA5, CDC25B, CENPB, CUTA, ABCF3, GJB6, SEC24C,
PROC, COQ4, TRUB2, ANAPC15, ENPP1, ZNF598, NPW, KRT40, SUGP2, CABP1, ANKUB1, COX11, STXBP4, PRSS55, OR4K15, RASSF1, ADPGK, CNFN, BLTP1, SEC14L3, OTOR, DNAI2, FBXL3, NUMA1, PACSIN3,
CACNB2, SERHL2, EIF4E1B, SNCB, SLC25A21, PROM2, CENPT, WDR31, ZNF160, EIF3A, PSMD3, ATG2A, PPP2R5B, ALG5, AJM1, HOXA11, NDUFV1, GSPT1, KIAA1191, FCRL3, SUMO2, SCT, ZFP90, SLC15A3, SYNGR4,
TMEM143, ASCL2, ZNF630, FBXL6, KIF19, MAP7D3, ABCC8, NR2C2AP, HS3ST2, SIK2, RALY, SLC30A9, MTERF4, NKX2-8, ZNF281, PTMA, JMJD6, SAFB2, HOXB7, CNNM2, CEACAM16, DRICH1, LCE3E, COL6A2, CERKL,
DPM1, MOCS3, RPLP0, GPR155, IMMP2L, GLIPR1, AP1G2, CPNE2, FGFR1, GCFC2, NAXD, MYBPC2, UBR2, HSFY1, SMIM46, EIF1B, ZNF488, TRIM73, SETSIP, STT3B, SPINT2, KCNQ5, PTCD1, ATP5MF, ATP5MF-PTCD1,
RPS23, TNN, CLDN6, SFSWAP, ZNF75D, ZNF449, TOMM34, GJD4, TRDN, ZNF484, RPL5, LRRC4, CLPB, IRAK4, PUS7L, TMEM11, KCNH7, ZNF808, ZCCHC12, CDHR3, ATXN7L1, BACC1, CPLX1, SUZ12, FGF13,
SLC30A10, ZIC4, PAPOLB, RNF8, PROK2, OR2H1, OR11A1, MYH7B, CHLSN, CCPG1, PIERCE2, DZIP1, TEX9, FRRS1L, NFYA, PIP5K1A, NALCN, MOCS2, MAT2B, GDF11, AATF, CYP27C1, CCDC12, DSG3, MRTFB,
PPM1M, TRIM3, UBE3C, LY9, SETX, CAVIN1, HMGCR, CAVIN3, PCBP1, KDM5D, USP49, PINK1, VPS16, PDCD6IP, CMPK2, SMARCB1, IL12B, EFNB1, DPYSL4, PCDHGA11, RTBDN, DLGAP4, AURKC, SH3GL3, DNAJC1,
PCDH15, PSMD9, B9D1, ZNF841, ZNF432, CDK11A, LRRC14, RECQL4, ERVMER34-1, KCNS3, NUP50, ST6GALNAC1, CCDC142, RPTOR, GALNTL6, COA4, DNAJC25, DNAJC25-GNG10, LENG9, SNCA, SUMF1, TP53RK, HECTD1, LNX2, TUBG2,
RXFP1, TMEM87A, GUSB, HFE, AMT, GEMIN8, USP4, BEX2, ALS2CL, TMIE, OR2V1, CDH5, FABP12, POU4F2, DCHS2, ORAI1, USP48, ISOC1, MKNK2, DMPK, PTGES2, IGHMBP2, MRPL21, FUCA1, AMER2,
P2RX4, CLEC10A, LIAS, RPL9, TMEM170B, PLLP, CFAP276, HHLA1, LOC107987479, HSPH1, SPDYE4, ZBED5, CDC42EP1, GPR83, INO80, KCNIP1, TPRN, MYO1E, EXOC7, CYB561A3, FGF22, ATP2B4, C1QTNF1, ZNF419, PDE8B,
NCBP2L, AMELY, AMER1, ZNF784, ZIC5, PMFBP1, ZNF446, LAPTM4A, GLDC, TAX1BP1, HNRNPR, AGFG1, NCBP3, TUBA1C, SMAD5, GBA1, TBCA, FOXD4L6, IL34, DUT, HOXB5, ZDHHC20, NLRP4, IL23A, CYB561D1,
TYK2, LNX1, SLC66A3, ADGRG2, HACD3, OR52N2, PRKCA, PPM1G, RPL36A-HNRNPH2, CENPK, PPWD1, LOC102724023, POC1A, BCOR, ADGRF3, TBL2, ALKBH7, CPA5, EEF1G, MRPL41, SLC4A1AP, SUPT7L, ACTR1A, TONSL, CHCHD5,
FCGR2C, CCNA2, EGLN1, GOPC, ZNF491, INMT, POLM, MRFAP1L1, FAM236C, MT1A, AWAT1, PALLD, CLEC18B, KNCN, CAB39L, POP5, PNO1, WT1, DNAAF10, PPM1D, AARSD1, VKORC1, PPP1R1C, PPFIA2, APPL2,
GPNMB, VLDLR, IMPA1, SYNGAP1, CUL7, CHST12, KNG1, USP38, RABGGTA, OR11L1, LCN12, ACER3, GADD45B, IMMT, TRMT13, MRPL44, NFKBIZ, COPE, KCNMB1, USP43, CDK9, NF2, PPY, SERGEF, SUGP1,
CYP17A1, ERCC6, OSCAR, HDHD2, NDUFA3, TSPAN12, COL9A3, PRPS1L1, ATG16L2, ITGAL, ACOX3, SOCS4, PLIN4, SIDT1, RPS4Y2, MINPP1, CKB, CABP5, FOXB2, NIT1, PFDN2, ZBTB8B, ESPNL, KCNJ16, PPP2R1A,
ANP32B, PHF1, PKM, PODXL, RPRD1A, CR1L, OR1Q1, AP1B1, ZCCHC24, OR9A4, ZNF106, STK32B, LMOD2, SFR1, DNAJA1, APTX, PLA2G3, RSRC2, KNTC1, TBL3, SEL1L3, TLR8, HNRNPLL, ANKRD42-DT, DBX2,
NUP160, RNF207, PCDH20, PP2D1, TMEM216, PTS, SOX15, SPESP1, BDH2, METTL23, SMYD4, MEIKIN, EXOC1, LAMA4, IL17RE, ACSL1, COPS6, PSMG1, JHY, CCL4L2, DPH6, SCART1, SLC15A1, THOC1, SEMA5B,
TCEA2, SOX18, USP17L30, USP17L21, USP17L28, USP17L22, USP17L23, USP17L20, USP17L1, USP17L5, USP17L4, USP17L29, USP17L26, USP17L27, USP17L24, USP17L25, USP17L19, USP17L17, USP17L15, USP17L12, USP17L11, USP17L18, FGF9, AQP8, STX5,
CCN4, GTF3C6, CMC4, CCL15, ZC3H7A, RNF17, PARVA, UBQLN1, OR2W3, LRRC18, NRG1, CMTM4, DACT1, SLC25A17, FBXO44, TDG, UQCC6, DRC1, MAGED2, FBXO5, UGDH, OR8U3, ADCY8, AUNIP, ZNF280B,
FUT5, SRFBP1, TBC1D23, RASGEF1B, GZF1, MEIOC, PRPF38B, ABCG1, KATNB1, PFDN1, LAMC1, GLRX5, FOXC2, DICER1, ABCC4, TMEM238L, P2RX5, ZMYND12, PPCS, CNN2, NDUFS8, GADD45GIP1, ADGRE5, NPIPA8, MCAT,
SEC22C, CCR1, FKBP9, XKR8, SYCP3, ASXL2, CNIH2, POLG2, OR5AK2, RRM1, KMT5A, OVOL2, F12, YIF1B, TMEM171, C1QTNF8, IFT38, PODN, DNAH6, ADIPOQ, NRBF2, ASMTL, TUT7, TMX4, ATP5MC3,
RIPK2, STK11, WHRN, TRPC5, PRTFDC1, CD300LD, GHRH, GABRA2, CTSL, CCDC78, PCDHGB4, ST8SIA2, CAPN15, RGPD1, ZNF728, ZNF444, NPIPA3, KLHL10, PRKACB, CYP26C1, LCP2, ADH1C, GCDH, DIRAS3, WDR27,
EDC4, GRAPL, SNAP23, HASPIN, KIAA0319, C1QB, CTDNEP1, SEMA4F, NPEPPS, PAM16, COG8, SNRNP200, H2BC15, ZNF713, CZIB, HNRNPU, UPF3A, TOR4A, RPS8, ING3, LCTL, PSMB9, PSMB8, OR2M4, RCCD1,
KDM7A, ATOH7, CADM1, AP5Z1, UBE2I, DMAC2, ANAPC1, LARP4, SHROOM1
